Organism: Homo sapiens
Source: Probes & Drugs

Targets (9):
- EGLN1 (egl-9 family hypoxia inducible factor 1): biochemical pActivity 4.08
- EGLN2 (egl-9 family hypoxia inducible factor 2): biochemical pActivity 4.27
- EGLN3 (egl-9 family hypoxia inducible factor 3): biochemical pActivity 4.51
- HIF1AN (hypoxia inducible factor 1 subunit alpha inhibitor): biochemical pActivity 4.66
- KDM4A (lysine demethylase 4A): biochemical pActivity 5.37
- KDM4C (lysine demethylase 4C): biochemical pActivity 5.47
- KDM4E (lysine demethylase 4E): biochemical pActivity 5.23
- KDM6B (lysine demethylase 6B): biochemical pActivity 4.94
- PHF8 (PHD finger protein 8): biochemical pActivity 5.0

Compound: JHDM-IN-1
